Organism: Mus musculus
Source: miEAA, miRTarBase mature

microRNAs (3):
- mmu-miR-6344
- mmu-miR-6951-3p
- mmu-miR-7116-3p

microRNA set: Mcm10
